Winmispira thermophila DSM 6578: curated Gene Ontology annotations
Source: UniProt-GOA
Evidence codes: EXP inferred from experiment

glucosylglycerate phosphorylase activity (molecular function, GO:0110068)
- Spith_0877 (Glucosylglycerate phosphorylase): enables, EXP PMID:28754708

plasma membrane (cellular component, GO:0005886)
- tsuA (Thiosulfate transporter TsuA): located in, EXP PMID:32923628
